Organism: Candida dubliniensis CD36
Source: Gene Ontology annotations
Aspect: biological process
Evidence codes: IEA electronic annotation

Genes annotated directly (2):
- CDC68 (chromatin-remodeling protein): acts upstream of or within, IEA
- POB3 (FACT complex subunit): acts upstream of or within, IEA

Further genes annotated to more specific terms (3):
HHO1, ASF1, CD36_54260

GO term: nucleosome organization
A process that is carried out at the cellular level which results in the assembly, arrangement of constituent parts, or disassembly of one or more nucleosomes.
Identifier: GO:0034728
Synonyms: nucleosome organisation
Parent terms: is a chromatin remodeling; is a protein-DNA complex organization
Child terms with annotated genes: nucleosome assembly (3)
